# Alveolar Soft Part Sarcoma

Organism: Homo sapiens
Source: Harmonizome dataset DisGeNET Gene-Disease Associations
Set type: disease
Association: gene-disease associations curated from genetic association studies
Measurement: genetic association by data aggregation from genome-wide association and other genetic association studies

A soft tissue cancer that is a slow growing tumor of an unknown origin that effects children and effects young adults. (Human Disease Ontology, DOID_4239)

Genes (59):
- PSMC2 (proteasome 26S subunit, ATPase 2)
- CD163 (CD163 molecule)
- VEGFA (vascular endothelial growth factor A)
- MDK (midkine)
- ASPSCR1 (ASPSCR1 tether for SLC2A4, UBX domain containing)
- NES (nestin)
- TMED6 (transmembrane p24 trafficking protein 6)
- MSH2 (mutS homolog 2)
- APC (APC regulator of Wnt signaling pathway)
- TIMP2 (TIMP metallopeptidase inhibitor 2)
- MLANA (melan-A)
- CXADR (CXADR cell adhesion molecule)
- ATN1 (atrophin 1)
- CTNNB1 (catenin beta 1)
- KDR (kinase insert domain receptor)
- COG8 (component of oligomeric golgi complex 8)
- TFE3 (transcription factor binding to IGHM enhancer 3)
- BHLHE41 (basic helix-loop-helix family member e41)
- CD68 (CD68 molecule)
- TRIM63 (tripartite motif containing 63)
- ARR3 (arrestin 3)
- ACTB (actin beta)
- CALD1 (caldesmon 1)
- BSG (basigin (Ok blood group))
- XRCC1 (X-ray repair cross complementing 1)
- NR1I3 (nuclear receptor subfamily 1 group I member 3)
- TBC1D25 (TBC1 domain family member 25)
- TRIM13 (tripartite motif containing 13)
- TFEB (transcription factor EB)
- TP53 (tumor protein p53)
- MYOG (myogenin)
- PDGFRB (platelet derived growth factor receptor beta)
- CASR (calcium sensing receptor)
- MLH1 (mutL homolog 1)
- ABCB1 (ATP binding cassette subfamily B member 1)
- ASS1 (argininosuccinate synthase 1)
- CTSK (cathepsin K)
- PCSK1 (proprotein convertase subtilisin/kexin type 1)
- PROM1 (prominin 1)
- CD38 (CD38 molecule)
- PDPN (podoplanin)
- CSNK1D (casein kinase 1 delta)
- CD34 (CD34 molecule)
- VIM (vimentin)
- ALDH1A1 (aldehyde dehydrogenase 1 family member A1)
- MYOD1 (myogenic differentiation 1)
- SET (SET nuclear proto-oncogene)
- MET (MET proto-oncogene, receptor tyrosine kinase)
- PER2 (period circadian regulator 2)
- DES (desmin)
- ANG (angiogenin)
- ITGB1 (integrin subunit beta 1)
- RET (ret proto-oncogene)
- ANGPTL2 (angiopoietin like 2)
- SPG7 (SPG7 matrix AAA peptidase subunit, paraplegin)
- HIF1A (hypoxia inducible factor 1 subunit alpha)
- PSMA4 (proteasome 20S subunit alpha 4)
- PRKAR1A (protein kinase cAMP-dependent type I regulatory subunit alpha)
- PAX8 (paired box 8)

Link: https://www.disgenet.org/browser/0/1/0/C0206657
